Organism: Homo sapiens
Source: Enrichr library Rummagene signatures
Set type: gene sets mined from supplementary tables of open-access papers
Resource: https://rummagene.com/

Labelled down (1426):
AADAT, ABCD1, ABHD11, ABHD14A, ABHD6, ABLIM2, ABRAXAS1, ABTB2, ABTB3, ACAD11, ACLY, ACOT11, ACOT13, ACTA2, ACTR2, ADAMTS1, ADAMTS13, ADAMTS8, ADAMTSL4, ADCK1, ADD2, ADGRG2, ADGRL1, ADGRL3, ADH5,
ADI1, ADIPOR1, ADORA2A, ADPGK, ADRA1B, AGAP3, AGPAT2, AGPAT3, AGTRAP, AHCY, AHDC1, AIF1L, AIFM2, AK8, ALDH3A2, ALDOA, ALDOC, ALG10, ALG10B, ALG11, ALG3, ALG6, ALG8, ALKBH1, ALYREF,
AMACR, ANAPC7, ANGEL1, ANO10, ANP32A, ANP32CP, ANTXR1, ANXA11, AOC2, AOPEP, AP1S2, AP2S1, AP3S2, AP5S1, APCDD1, APEX1, APEX2, APLN, APOC1, APOO, APTX, ARF3, ARFIP2, ARHGAP31, ARHGAP8,
ARHGDIA, ARHGEF39, ARHGEF4, ARID5A, ARL15, ARL2, ARRB1, ASAH1, ASB13, ASCC1, ASF1B, ASIC1, ASNS, ASRGL1, ASTN2, ATF5, ATF6, ATF7, ATG4C, ATOH8, ATP12A, ATP5MC1, ATP5MK, ATP5PD, ATP6V0E2,
ATP7B, AVEN, B4GALNT1, B9D1, BABAM2, BACE1, BAG2, BAHCC1, BAMBI, BARX2, BAX, BBIP1, BBLN, BCAS3, BCCIP, BCL2L13, BCL6, BCL9L, BFSP1, BHLHE41, BIN1, BLOC1S1, BLOC1S3, BMI1, BMP6,
BOC, BOLA2, BOLA2B, BOLA3, BORCS5, BORCS8, BORCS8-MEF2B, BRD3OS, BTBD2, BTD, BZW2, CA12, CA2, CABLES2, CACNA1H, CADPS2, CALM1, CALML4, CAMK2N1, CAPN5, CAPNS1, CASKIN1, CAVIN3, CBARP, CBR3,
CBS, CBX4, CBX6, CCDC167, CCDC3, CCDC32, CCDC69, CCDC71, CCDC8, CCDC85B, CCDC86, CCDC92, CCDC97, CCNH, CCT7, CD276, CD68, CDC42EP2, CDH23, CDH4, CDKL1, CDKN2C, CDKN3, CDX2, CEACAM1,
CEACAM19, CEACAM5, CEACAM6, CEACAM7, CEBPB, CENPM, CENPO, CENPS, CENPS-CORT, CES2, CETN2, CFAP263, CFAP300, CHAC1, CHCHD10, CHCHD4, CHMP6, CHPT1, CHRAC1, CHRNA5, CHST11, CHST14, CHST15, CHST7, CHST8,
CHTF8, CHURC1, CILP2, CIRBP, CISD3, CITED1, CITED4, CLBA1, CLN5, CMBL, CMIP, CMTM7, CMTM8, CNIH4, CNKSR1, CNNM2, CNOT4, CNOT9, CNRIP1, CNTFR, COA3, COA4, COA7, COCH, COG8,
COL13A1, COL26A1, COL4A5, COL9A3, COLEC12, COMMD1, COMMD3, COMMD3-BMI1, COMMD7, COMMD9, COPRS, COPZ1, COQ9, COTL1, COX11, CPLANE2, CPT1C, CPT2, CRABP2, CREG1, CREM, CRLF1, CRTAP, CRYL1, CS,
CSF1, CST3, CTBP2, CTDSP1, CTNNBIP1, CTNS, CTSB, CTSC, CTXN1, CUTC, CUX1, CXCL12, CXCR4, CYB561A3, CYB561D2, CYB5B, CYB5D2, CYB5R5, CYBC1, CYP2E1, CYP2S1, CYREN, CYSRT1, DACH1, DAD1,
DARS2, DAZAP1, DBNDD1, DCAKD, DCPS, DCTN5, DCTPP1, DDIT3, DDIT4, DDT, DDTL, DDX18, DECR1, DEF8, DEPP1, DERL1, DERPC, DESI1, DET1, DFFA, DGAT2, DHCR24, DHRS3, DHX32, DIABLO,
DIAPH1, DIPK1A, DLL3, DLX1, DLX2, DLX3, DLX4, DLX6, DMBX1, DNAJC19, DNAJC30, DNPH1, DOC2A, DOHH, DOLK, DPAGT1, DPM2, DPM3, DPP9, DPYSL2, DPYSL5, DRC8, DRC9, DTD2, DTNB,
DUSP18, DUSP9, DYNC2LI1, E2F3, E2F5, EAF2, EARS2, EBF3, EBP, ECE2, ECHDC1, EDEM2, EDNRA, EEF2KMT, EFCAB11, EFEMP1, EFHD1, EFNA2, EFNA4, EFNB3, EGLN3, EHD3, EI24, EIF2AK1, EIF4EBP1,
EIF4EBP2, EIF4EBP3, EIF4G2, EIF5A, EIF5AL1, ELFN1, ELK3, ELMO1, ELOVL1, ELOVL2, ELOVL5, ELOVL6, ELP4, ELP6, EMB, EMC4, EME2, EMG1, EMILIN2, EMILIN3, EMX2, EN1, EN2, ENDOD1, ENHO,
ENPP2, ENSA, ENTPD5, ENTREP1, ENTREP2, ENTREP3, EPB41, EPB41L2, EPHA8, EPN1, ETFB, ETV4, ETV5, EXD2, EXOC7, EXOSC3, EXTL2, EYA2, EYA4, FAAP100, FADD, FADS1, FADS2, FAM110A, FAM20C,
FAM43B, FAM78A, FAM86B1, FAM86B2, FAM89B, FAR2, FARSB, FBXL17, FBXO22, FBXO44, FDFT1, FDX1, FGF11, FGFR1, FHL1, FIBCD1, FKBP1A, FKBP1B, FKBP1C, FKBP4, FKBP5, FKRP, FLI1, FLRT2, FLYWCH1,
FLYWCH2, FMN2, FMO4, FOXD1, FOXD2, FOXG1, FOXO4, FOXQ1, FRAT2, FSCN1, FTO, FTSJ3, FUCA2, FUOM, FUS, FXN, FXYD6, FXYD6P3, FZD9, G6PC3, GABRE, GALE, GALNT16, GAPDH, GAR1,
GAREM2, GART, GATA2, GATA4, GBA1, GBGT1, GCLM, GDF1, GDF11, GDI2, GDPGP1, GEMIN6, GEMIN7, GEMIN8, GHDC, GINS2, GINS4, GLA, GLMP, GLRX, GLRX2, GLRX5, GM2A, GMPR, GNB1L,
GNG4, GNG5, GNG5B, GNPDA1, GOT2, GPALPP1, GPATCH4, GPC5, GPN1, GPN2, GPR146, GPR153, GPR160, GPR162, GPRC5B, GPX3, GRIN2D, GRINA, GSK3A, GSTCD, GSTM3, GSTZ1, GTF2A2, GTF2H5, GTF2I,
GTF3C2, GYPC, H1-10, H2AX, HACD1, HAND1, HAX1, HCFC1R1, HDHD2, HEBP2, HEY1, HEY2, HGSNAT, HIBADH, HIBCH, HMGA1, HMGA2, HMGCL, HMOX1, HNRNPA1, HNRNPA1L2, HNRNPA1L3, HNRNPAB, HNRNPC, HNRNPCL1,
HNRNPCL2, HNRNPCL4, HNRNPD, HNRNPUL1, HOMEZ, HOXA13, HOXA2, HOXB13, HOXB2, HOXB6, HOXB8, HOXB9, HOXC10, HOXC13, HOXC5, HOXC6, HOXC8, HOXD13, HS1BP3, HS3ST3A1, HSD17B6, HSH2D, HSPA12A, HSPA8, HSPB8,
HSPE1, HTRA3, HYKK, IARS1, ID1, ID3, ID4, IDH1, IDH2, IDH3A, IFITM2, IFITM3, IFNAR2, IFT22, IFT27, IGDCC3, IGF2, IGF2BP1, IGF2BP2, IGFBP5, IGFBPL1, IGFLR1, IGSF3, IL10RB, INHBB,
INO80B, IP6K2, IQCK, IQSEC2, IRAK1BP1, ISG20L2, ITFG2, ITGA1, ITM2C, ITPK1, ITPRIPL1, JAGN1, JMJD4, JUND, KCNAB2, KCNC4, KCNG1, KCNQ2, KCNQ5, KCTD1, KCTD12, KCTD17, KCTD21, KDELR3, KDM1B,
KHSRP, KIAA0319L, KIAA1217, KIAA1671, KICS2, KIF17, KIF3C, KIRREL1, KLF14, KLF15, KLHDC4, KLHDC9, KLHL22, KLK1, KLRG1, KNSTRN, KPNB1, KRCC1, KRIT1, KRTCAP2, KXD1, LACTB2, LAMA1, LAMB1, LAMP2,
LAMTOR1, LAMTOR4, LAS1L, LAYN, LBX1, LDB1, LDOC1, LENG9, LGI2, LGR5, LHPP, LIMD2, LIMK1, LINGO1, LMAN2L, LNP1, LOXL1, LRFN1, LRP10, LRRC20, LRRC28, LRRC34, LRRC4, LRRC4B, LRRC61,
LRRC69, LRRC7, LRRN2, LRTOMT, LSM10, LSM3, LY6E, LY6K, LYRM1, MAFA, MAGED2, MAGIX, MAMLD1, MAMSTR, MANBAL, MAP1A, MAPRE2, MARCKSL1, MARS2, MARVELD1, MAVS, MAX, MBLAC2, MBTPS2, MCAM,
MCCC2, MCTS2, MDK, MEAK7, MED20, MED28, MED29, MEF2B, MEIS3, MEIS3P1, MEIS3P2, MEMO1, MEPCE, MESP2, METTL1, METTL13, METTL23, METTL5, METTL9, MFAP2, MFF, MFSD11, MFSD12, MGLL, MICOS10,
MICU1, MIEN1, MIMS2, MINDY1, MIPEP, MLF2, MLLT1, MMAB, MMACHC, MMP15, MMP17, MMP2, MOCS1, MOCS3, MORN1, MORN2, MOXD1, MPDU1, MPI, MPP1, MPPED2, MPV17, MRPL12, MRPL20, MRPL37,
MRPL39, MRPL43, MRPL52, MRPS11, MRPS12, MRPS16, MRPS18C, MRPS24, MRPS25, MRPS27, MRRF, MSANTD2, MSRB1, MSX2, MTCH2, MTFP1, MTFR1, MTHFSD, MTSS1, MXRA7, MYBBP1A, MYCL, MYCLP1, MYD88, MYH14,
MYLK, MYO1D, NAA40, NANOS1, NAV1, NCAM1, NDNF, NDRG1, NDRG2, NDRG3, NDUFAF3, NDUFAF8, NDUFB5, NDUFV3, NECAB2, NECAB3, NECTIN1, NEIL2, NELFCD, NES, NEURL2, NFATC1, NFATC4, NFIC, NHEJ1,
NHERF1, NHERF2, NHP2, NHSL1, NID2, NIPSNAP1, NIPSNAP2, NIT1, NIT2, NKAIN1, NKX2-2, NKX2-3, NLGN1, NLGN2, NLN, NLRX1, NMB, NME1, NME5, NOG, NOL3, NONO, NOP9, NOPCHAP1, NOTCH3,
NPHP1, NPL, NPRL3, NPTX2, NQO1, NRBP2, NRCAM, NRDC, NREP, NRN1, NRP2, NRSN2, NRTN, NRXN2, NSMCE1, NT5DC1, NUDT16, NUDT18, NUDT7, NUPR1, NUTF2, NXN, NXPH4, OAF, ODAD2,
OGFOD1, OGG1, OIP5, OLA1, OLFM2, OLIG2, OPA3, OPN3, ORAI1, ORAI3, ORMDL2, OSCP1, OSGEPL1, OST4, OTUD5, OVGP1, OXLD1, PA2G4, PABIR1, PACC1, PAICS, PALM, PANX2, PAQR7, PAQR8,
PARK7, PCBD1, PCDH1, PCDH9, PCDHGA11, PCDHGB5, PCDHGC3, PCDHGC4, PCK2, PCOLCE2, PCYT1B, PDAP1, PDCD2, PDE1B, PDE3B, PDE4A, PDE6D, PDGFB, PDLIM2, PDX1, PDZD11, PECR, PEF1, PELI3, PEMT,
PEX10, PEX11A, PEX19, PFN1, PFN2, PGAM1, PGAM4, PGAP2, PGF, PGGHG, PGLS, PHYH, PIERCE1, PIGB, PIGL, PIGM, PIGN, PIGO, PIGP, PIGU, PIGV, PIGW, PIN1, PIR, PITPNC1,
PKIG, PKP4, PLAC1, PLAU, PLBD2, PLEKHB1, PLEKHG2, PLGRKT, PLLP, PLOD2, PLPP7, PLPPR2, PNP, PNPO, POLA2, POLD4, POLDIP2, POLL, POLN, POLR1E, POLR3D, POLR3H, POM121, POM121B, POM121C,
POMP, PON2, POPDC3, POU6F1, PPA2, PPARD, PPDPF, PPIC, PPIL1, PPM1L, PPP1R14C, PPP1R3F, PPP2R2C, PPT1, PRAF2, PRDM16, PRDX2, PRDX6, PRIMA1, PRKAG1, PRKAR1B, PRMT6, PROSER1, PRPS1, PRR13,
PRR7, PRRX2, PRSS12, PSAT1, PSENEN, PSG1, PSG3, PSG4, PSG6, PSG7, PSG8, PSG9, PSIP1, PSMA3, PSMB2, PSMB3, PSMB5, PSMC2, PSMD1, PSMD11, PSMD6, PSME3, PSMG1, PSMG2, PTCHD1,
PTDSS1, PTGES2, PTGR3, PTMA, PTMS, PTP4A3, PTPRD, PTPRS, PYCR1, PYCR3, QPRT, QRFPR, QRICH1, QSOX1, R3HDM1, R3HDM2, RAB1B, RAB1C, RAB20, RAB28, RAB36, RABL6, RALB, RAMP1, RANBP1,
RARA, RARG, RASL11A, RASSF4, RBM19, RBM3, RBP4, RBPMS2, RCC1, RCC1L, RCC2, RDH10, RDH11, REEP6, RETREG2, REX1BD, RFC2, RFC5, RFFL, RFLNB, RGMA, RGP1, RGS16, RGS20, RHBDD1,
RHBDD2, RHBDL3, RHOB, RHOG, RIDA, RITA1, RNASEK, RND2, RNF115, RNF121, RNF122, RNF128, RNF135, RNF169, RNF170, RNF187, RNF217, RNF26, RNF41, RNFT2, ROBO1, ROR2, RPE, RPEL1, RPF1,
RPGRIP1L, RPL15, RPL22, RPL23A, RPL36A, RPL38, RPL39, RPL39L, RPP25L, RPP30, RPP40, RPS26, RPS26P11, RPS27A, RPS29, RPS6KL1, RPUSD1, RRM2, RRP36, RRS1, RSL1D1, RTL6, RTL8A, RTL8B, RTL8C,
RTN1, RTN3, RTN4RL1, RTN4RL2, RWDD2B, S100A4, SACK1D, SALL2, SAMD10, SAMD4B, SAPCD2, SCAMP3, SCARB1, SCD, SCLY, SCN5A, SCUBE1, SDC3, SDCBP, SDHC, SDHD, SDK2, SEC22B, SEC31A, SEC61A1,
SEC61A2, SECTM1, SEMA6A, SENP3, SERPINB6, SERPINE2, SERPING1, SET, SETD1B, SETD6, SETSIP, SFXN4, SH3BGRL, SH3RF3, SHLD1, SHMT1, SIAE, SIGMAR1, SIL1, SIRPA, SIX1, SIX2, SIX3, SLC10A3, SLC10A4,
SLC16A10, SLC16A13, SLC16A14, SLC16A2, SLC16A9, SLC19A1, SLC1A1, SLC1A3, SLC1A5, SLC20A1, SLC22A23, SLC25A10, SLC25A13, SLC25A23, SLC25A43, SLC25A45, SLC29A1, SLC29A4, SLC2A12, SLC2A6, SLC30A6, SLC35A4, SLC35B2, SLC35F6, SLC35H1,
SLC38A10, SLC38A12, SLC38A6, SLC38A7, SLC39A10, SLC43A2, SLC47A1, SLC47A2, SLC50A1, SLC5A6, SLC61A1, SLC6A15, SLC6A8, SLC6A9, SLC7A8, SLIRP, SLIT2, SLITRK5, SLX9, SMAD1, SMAP2, SMARCD3, SMIM12, SMIM20, SMIM29,
SMIM7, SMOC1, SMPDL3B, SMTNL2, SMUG1, SNAI1, SNAI2, SNAPC3, SNAPIN, SNRNP27, SNRPB2, SNX33, SOBP, SOD3, SORD, SOX13, SPA17, SPATA33, SPC24, SPC25, SPCS1, SPG21, SPHK1, SPON1, SPRY4,
SPRYD4, SPSB2, SPSB4, SQLE, SRD5A3, SRI, SRM, SRSF9, SRXN1, SSTR5, ST3GAL3, ST6GAL1, ST6GALNAC3, STAMBPL1, STEAP3, STK36, STMP1, STOX1, STRADA, STRADB, STT3A, STX17, STX18, STX8, STXBP1,
SUGCT, SULF1, SULT1A1, SULT1A2, SULT1A3, SULT1A4, SUMF2, SUOX, SUSD3, SUSD5, SVEP1, SYN2, SYNDIG1, SYNGR1, SYNGR2, SYNPO, SYPL2, SYS1, SYT17, SZRD1, TAF10, TAF12, TAMM41, TARBP2, TAX1BP3,
TBC1D7, TBCCD1, TBKBP1, TBL2, TBX3, TCAIM, TCF3, TDRKH, TEAD2, TESC, TESMIN, TEX19, TEX264, TFCP2, TFPI, TGFBRAP1, THBS4, THTPA, TIGD5, TIMCC, TIMM10, TIMM23, TIMM23B, TIMMDC1, TIRAP,
TLCD1, TM9SF1, TMEM106C, TMEM109, TMEM126A, TMEM126B, TMEM127, TMEM130, TMEM132A, TMEM138, TMEM150A, TMEM168, TMEM171, TMEM177, TMEM179B, TMEM214, TMEM218, TMEM222, TMEM223, TMEM230, TMEM234, TMEM256, TMEM266, TMEM37, TMEM51,
TMEM53, TMEM69, TMEM86A, TMEM8B, TMEM97, TMEM98, TNFRSF1A, TNFSF9, TOMM22, TOMM6, TOMT, TOX2, TP53, TP53I11, TPD52L1, TPGS1, TPGS2, TPMT, TPP1, TRAPPC5, TRAPPC9, TRIB1, TRIB2, TRIM47, TRMT1L,
TRNP1, TROAP, TSACC, TSEN15, TSEN2, TSLIG3A, TSPAN11, TSPAN18, TSPAN31, TSPAN7, TSPAN9, TST, TTC8, TTLL1, TTYH2, TUBA1B, TUBA1C, TUBA4A, TUBB2A, TUBB2B, TUBGCP4, TWIST1, TWIST2, TXN, TXN2,
TYSND1, U2AF2, UBA52, UBE2C, UBE2G2, UBE2N, UBE2NL, UBE2QL1, UBE3D, UBFD1, UCHL1, UCP2, UGT3A1, UGT3A2, UNC5A, UNC5C, UPRT, UQCC2, UQCR11, UQCRQ, URM1, UROS, USB1, USF1, USH1C,
USP54, VAC14, VASH1, VAX1, VAX2, VDAC1, VDAC2, VDAC3, VEZT, VIPR1, VKORC1, VMA12, VMP1, VPS25, WARS1, WARS2, WASF1, WDR25, WDR77, WHRN, WIPF1, WIZ, WLS, WNT10B, WT1,
XXYLT1, YIPF1, ZC3H10, ZDHHC14, ZDHHC24, ZDHHC3, ZDHHC9, ZFAND5, ZFHX2, ZFP64, ZFYVE28, ZMIZ2, ZNF207, ZNF213, ZNF324, ZNF324B, ZNF341, ZNF358, ZNF362, ZNF536, ZNF76, ZNF771, ZNHIT2, ZNRD2, ZP3,
ZSWIM5

Set: PMC4288173-supp Gku1278 nar-02107-v-2014-File010.xlsx-Down-Regulated Genes-Nuclear
Study: PMC4288173
